Organism: Homo sapiens
Source: Enrichr library lncHUB lncRNA Co-Expression
Set type: genes whose expression correlates most with the named gene across public RNA-seq samples
Resource: https://amp.pharm.mssm.edu/lnchub/

Genes (100):
NPHP1, ZNF76, OBSL1, PCGF2, DRC4, ST6GALNAC2, TRIM45, KIAA1614, LEKR1, OGFOD3, TBC1D8, CENPS, UNC45A, TMEM17, ZBED8, MORN2, IFT70B, DIS3L2, ANKRD54, DNAL4, TPO, PRPF40B, TMED4, LRRIQ3, FBF1,
CFAP68, LURAP1, CCDC157, MPPED2, ATP6V1E2, LMAN2L, VMA22, PYGO2, TTC23L, SPATA20, PATZ1, TRAM1L1, C2orf68, IFTAP, ZNF362, TCTN2, IFT70A, RAP1GAP, C11orf71, MAPDA, CCDC24, SORBS2, KLLN, KDM4D, CHST14,
ELAC1, C14orf93, PRAME, SEMA4F, OSGEPL1, ZCCHC3, INO80B, ZNF2, HHAT, PIGV, NFYC, FAM161A, TTLL1, MORN1, LCMT2, SFT2D3, PAX8, USP51, MORN4, HEXIM2, MAGEF1, PRDM11, DUSP19, INO80B-WBP1, SLC26A4,
ZNF396, SRSF8, WBP1, MTX2, MKS1, CENPS-CORT, TTC8, CUL7, CRELD1, SAMD15, RECQL5, C2orf15, BBS5, C16orf46, CCDC87, ATRAID, MTCH1, ATP1A1, UBTF, CCDC121, LIPT1, POMGNT1, ZNF599, GGT7, DNAJC4

Set: TBC1D8-AS1
